# lipid storage disease

Organism: Homo sapiens
Source: Harmonizome dataset GWASdb SNP-Disease Associations
Set type: disease
Association: gene-disease associations by manual GWAS curation
Measurement: genetic association by data aggregation from genome-wide association and other genetic association studies

A lysosomal storage disease that involves the accumulation of harmful amounts of lipids (fats) in some of the body's cells and tissues. (Human Disease Ontology, DOID_9455)

Genes (354):
ICAM1, CETP, ICAM5, ABCA1, LOC157273, PSKH1, ABO, HECTD4, S1PR2, MRPL4, GALNT2, HNF4A, PNPLA3, LIPC, APOB, ICAM3, F2, FADS1, LPL, PDE4A, APOC1, TTC39B, CMIP, RAVER1, PABPC4,
UBE2L3, SH2B3, STARD3, ATXN2, TRPS1, DOCK6, RELA, CDC37, NUTF2, SLC39A8, MMAB, ARL15, SAMM50, CELSR2, FPR3, TBL2, ABCA8, PARVB, FAM13A, DAGLB, RBM5, SNX13, NCAN, PGS1, NECTIN2,
STAB1, KCTD10, SMARCA4, MARCHF8, SLC9A9, MSRA, ZNF664, PTPN11, CPS1, TYK2, ANGPTL8, SETD2, PCIF1, ANK2, DNAJC13, FTO, C1orf220, COL19A1, SBNO1, EGFR, GSK3B, METTL25B, ANGPTL4, DPEP3, PCNX3,
NR1H3, ATG7, LOC100507053, DPEP2, COL13A1, GFOD2, POU2F3, TOMM40, GABBR2, TP63, FDFT1, CRACR2A, EHBP1L1, BTBD1, LOC100130357, WDR81, FARP1, SLC38A8, TLCD4-RWDD3, TBC1D7, PDE10A, ZNF236, LOC643339, LCP1, MYO1H,
FADS2, ST8SIA1, TCF7L2, PACRG, KIF26B, FHOD3, YIPF1, OAS3, SH3RF1, DCLK1, MACROD2, SEL1L3, CACNA2D1, NTRK3, SHLD1, FAH, HERPUD1, SLC46A3, PEBP4, COL27A1, ADAM12, CNTN4, CSMD1, FBXL17, ANGPT4,
TRAPPC8, CLN8, SCN9A, TRPM3, PTPRM, PCSK7, RBMS3, SCN3B, NEGR1, MICAL3, TMEM120B, LPAR1, TNS3, INVS, ERBB4, RBFOX1, TMEM106B, CLCN3, LDLR, NINL, DUOX1, SLIT2, HAND2-AS1, AUNIP, POU1F1,
KCNJ4, GABRG2, ZNF57, PRKCE, CRX, SCNN1A, CERS6, LRFN5, KIAA1671, DLG2, NPAS3, PCSK2, NHERF2, CCDC190, MTFR1L, ID4, TEX10, RMDN2, ECT2L, PTPRN2, PABPC1L, MECOM, LOXL2, PLB1, RAB3C,
SHROOM3, SRGAP1, PTPRD, CA12, EXOC6, PCDH9, ASIC2, TENM2, SLC14A2, GALNTL6, MFHAS1, PLCB4, SORCS3, RASGRP4, ALK, GINS1, LSAMP, ERP44, KIRREL3, HPCAL1, ARHGAP25, SYN3, ZSCAN16, PRKN, SASH1,
CAND1, SCN5A, ATXN10, SLC44A4, MIER2, USP13, JARID2, LAMC1, PRG2, CCDC28A, HTT, TMEM132D, RHOBTB1, FFAR4, HCG18, RCSD1, LOC729950, EHMT2, SHISA6, DLGAP1, ASZ1, ANKRD40CL, KAZN, CSMD3, TRIB1,
RYR2, SDK1, NUP93, CTNNA2, CRYL1, PLCB1, SIK3, ZNF212, NTM, SLC45A1, USP48, LINC00511, POLR2B, SCAPER, PDGFC, ZNF282, CGNL1, SEMA5A, MTHFD1L, LOC100132891, CELF2, PDE4D, DSCAM, CCR6, C4orf50,
GPM6A, TRIOBP, SYVN1, PRKCB, TTPAL, FLRT3, LRP1B, CHST11, SLC7A8, PFKFB3, SH2D3C, PALLD, ROR2, NCLN, IGF1R, BANF2, ARHGAP42, RAB31, ELOVL6, CNGB1, DRC1, ESR1, PIEZO2, SBF2, NELL1,
TCTN2, MCF2L, SKIC2, DZANK1, CER1, ADAMTSL4, DIAPH3, ROBO1, NUSAP1, KLRC1, RBFOX3, EFNA1, FAN1, UST, WHR1, GARRE1, CD48, MAP3K7, EPHA5, RPS6KA2, LAMC2, TJP2, ARID5B, C7orf33, MYO5C,
TIAM1, ANKS1B, FLJ45831, TMEM132B, HOPX, MKLN1, LRRC2, COL4A1, FRMD6, PIK3R5, GALNT13, ELAVL2, LOC100506207, GALNT14, PRKDC, MIR31HG, LINC00536, ZSCAN23, KCNJ6, NALCN, CFTR, INPP4B, BCAT1, THTPA, KCNQ1,
ENPEP, ACER2, FUT8, TPRG1, SEMA5B, TLCD4, NRG1, NCAM1, COL4A3, EYS, MYOM3, SLC15A2, TMEM163, IQGAP1, GPR139, IPO8, HHAT, CDH4, TECRL, TASOR, ADH7, PLD5, GCKR, CC2D2A, ATXN7L1,
ZHX2, PTPRG, RPS6KA1, RYR3

Link: http://jjwanglab.org/gwasdb/gwasdb2/gwasdb2/go_trait/DOID:9455
